metanephric macula densa development
Sus scrofa, Gene Ontology annotations

The process whose specific outcome is the progression of the metanephric macula densa over time, from its formation to the mature structure. The metanephric macula densa is an area of specialized cells in the distal tubule of the metanephros that makes contact with the vascular pole of the glomerulus.

Identifier: GO:0072227
Parent terms: is a macula densa development; is a metanephric nephron epithelium development; part of metanephric juxtaglomerular apparatus development
Aspect: biological process
Evidence codes: IEA electronic annotation; ISS sequence or structural similarity

Genes annotated directly (1):
- POU3F3 (POU class 3 homeobox 3): involved in, IEA; ISS
